GO term: response to paraquat
Species: Arabidopsis thaliana
Database: Gene Ontology annotations
Description: Any process that results in a change in state or activity of a cell or an organism (in terms of movement, secretion, enzyme production, gene expression, etc.) as a result of a paraquat stimulus.
Identifier: GO:1901562
Parent terms: is a response to chemical
Child terms with annotated genes: cellular response to paraquat (1)
Aspect: biological process
Evidence codes: IEP expression pattern; IMP mutant phenotype

Genes annotated directly (6):
- ACDO1 (Protein kinase superfamily protein): involved in, IEP PMID:22447966
- AT4G17410 (DWNN domain, a CCHC-type zinc finger): involved in, IEP PMID:27676073
- AT5G21280 (hydroxyproline-rich glycoprotein family protein): involved in, IMP PMID:22710144; IMP PMID:31250033
- CHL (chloroplastic lipocalin): involved in, IEP PMID:19674405
- MTM1: involved in, IEP PMID:17522887
- TIL (temperature-induced lipocalin): involved in, IMP PMID:18671872
